Organism: Homo sapiens
Source: Gene Ontology annotations
Aspect: biological process
Evidence codes: IBA biological aspect of ancestor; IDA direct assay; IEA electronic annotation; IMP mutant phenotype; ISS sequence or structural similarity

Genes annotated directly (6):
- LPCAT3 (lysophosphatidylcholine acyltransferase 3): involved in, ISS; IEA
- TRDN (triadin): involved in, ISS
- STEEP1 (STING1 ER exit protein 1): involved in, IDA (part of endoplasmic reticulum to Golgi vesicle-mediated transport) PMID:32690950; IDA PMID:37832545; IBA
- REEP5 (receptor accessory protein 5): involved in, ISS
- VAPB (VAMP associated protein B and C): involved in, IBA
- STX18 (syntaxin 18): involved in, IMP PMID:19401338

Further genes annotated to more specific terms (10):
RTN3 VCPIP1 RTN4 RTN1 ARL6IP1 ATL2 ATL1 BNIP1 ATL3 RTN2

GO term: endoplasmic reticulum membrane organization
A process that is carried out at the cellular level which results in the assembly, arrangement of constituent parts, or disassembly of an endoplasmic reticulum membrane.
Identifier: GO:0090158
Synonyms: endoplasmic reticulum membrane organisation
Parent terms: is a membrane organization; part of endoplasmic reticulum organization
Child terms with annotated genes: endoplasmic reticulum membrane fusion (5); endoplasmic reticulum tubular network membrane organization (8)
